Disease: Prinzmetal angina
Species: Rattus norvegicus
Database: Alliance of Genome Resources disease annotations
Description: A coronary artery vasospasm characterized by spasms of the coronary arteries that occur while at rest, generally late at night or early in the morning, resulting in severe chest pain with preserved exercise capacity.
Identifier: DOID:0111151
Synonyms: angina inversa; Prinzmetal's angina; Prinzmetal's variant angina; Prinzmetals angina; variant angina; variant angina pectoris
Parent terms: is a coronary artery vasospasm; is a intermediate coronary syndrome
Evidence codes: IEA electronic annotation

Associated genes (1):
- Icam1 (intercellular adhesion molecule 1): marker via orthology, IEA based on ICAM1 (Hsa)
